positive regulation of extracellular matrix constituent secretion
Xenopus laevis, Gene Ontology annotations

Any process that increases the rate, frequency, or extent of the controlled release of molecules that form the extracellular matrix, including carbohydrates and glycoproteins by a cell or a group of cells.

Identifier: GO:0003331
Parent terms: is a regulation of extracellular matrix constituent secretion; is a positive regulation of extracellular matrix organization; is a positive regulation of secretion by cell
Regulates: positively regulates extracellular matrix constituent secretion
Aspect: biological process
Evidence codes: ISS sequence or structural similarity

Genes annotated directly (1):
- ier3ip1.L (immediate early response 3 interacting protein 1 L homeolog): acts upstream of or within, ISS
